# Deviation of the thumb

Organism: Homo sapiens
Source: Human Phenotype Ontology gene annotations

Displacement of the thumb from its normal position.

Genes with this phenotype in their diseases (1):
- FGFR2 (fibroblast growth factor receptor 2): Pfeiffer syndrome type 2 (ORPHA:93259, very frequent)

Further genes annotated to more specific terms (59):
RAD51C, ERI1, MAU2, EIF4A3, CRIPT, TP63, CDC42, LONP1, ZNF462, ZIC3, HYAL2, FRA10AC1, LEF1, SLC6A1, HDAC8, RRAS2, FLNB, KCNH1, EFTUD2, DHCR7, BRCA1, FLNA, WDR26, CILK1, AMOTL1,
CACHD1, NKX3-2, PTRH2, MED16, CHASERR, TBX5, SLC26A2, HOXA13, NIPBL, CTCF, ALG9, SLC6A11, BRD4, BMP4, HEATR3, SHMT2, MEGF8, ANKRD11, ESCO2, CHSY1, ZC4H2, NOG, GATA4, RAD21, BAP1,
SMC3, B3GLCT, BPNT2, SMC1A, MGAT2, ALG12, RECQL, SIN3A, TFAP2A

Identifier: HP:0009603
Synonyms: Abnormal thumb placement; Deviated thumb; Displacement of the thumb
Parent terms: is a Abnormal thumb morphology; is a Deviation of finger
Child terms with annotated genes: Hitchhiker thumb (7); Ulnar deviation of thumb (1); Distally placed thumb (2); Proximal placement of thumb (52); Clinodactyly of the thumb (1)
